Organism: Homo sapiens
Source: Enrichr library Rare Diseases GeneRIF ARCHS4 Predictions
Set type: genes associated with a disease
Resource: https://www.ncbi.nlm.nih.gov/gene/about-generif

Genes (200):
HCLS1 CSK RNASET2 WDFY4 NCF1 DOCK2 SPI1 HLA-E HLA-H PLEKHO2 HSD17B11 MCL1 IL13RA1 RGS19 HLA-DQB1 CD37 TREM1 HCK MOB3A HLA-DMA ELAPOR2 BCL3 XXBAC-BPG246D15.9 IFI30 TNFSF10
TFEB LGALS2 LILRB2 LITAF ANXA4 VNN2 MGAM MGAT1 EFHD2 GMIP TYMP TCIRG1 NCKAP1L GPSM3 STX11 TLR2 CD86 HLA-DPA1 LY75 ADPRH CD40 IRF1 TPO TICAM1 OAS1
HLA-DRB4 POLD4 CASP4 CTSZ IFNGR1 CD79A NCF1B MPEG1 HLA-A ELF4 FGL2 PARVG NFKBIE NOD2 IRF9 CYTH1 CMTM6 BACH1 PRKCD HLA-DMB HVCN1 TAP1 ISG20 ACSL1 STXBP2
PTPN6 LILRB1 CCR1 TEP1 ANXA11 KCNQ1 GK IRF7 HCAR2 VASP TLR6 WIPF1 LAP3 UNC93B1 GRN CASP5 TNFRSF14 DOK3 PLBD1 NCF1C SMAP2 RELB MAN2B1 ITGAX CYTH4
HLA-DPB1 NCF2 TRIM25 MYO1G THEMIS2 CD48 PARP14 LYN HLA-DRB5 IFNGR2 EVI2B MNDA APBB1IP NAPSB SECTM1 NFKB2 ARHGAP30 RPS6KA1 TNFSF13 SYK PLSCR1 PIK3AP1 SYNGR2 RELT RNF149
PIK3R6 RHOG STAT6 FCGRT ARAP1 TLR4 EPSTI1 LSP1 LILRB3 TLR8 LGALS9 SAMHD1 MVP HLA-DOA IRF8 TNFRSF1B HLA-DRB1 SQOR PTK2B C1orf162 CTSS TSPAN33 FCGR2B MYO9B PLEK
CLEC7A TYROBP TSPAN8 HLA-B ADGRE5 SIGLEC9 SIPA1 SUSD6 CLEC4A AIF1 LY96 ARHGAP27 ALOX5 SHKBP1 PIK3R5 WAS CPVL TNIP1 MYD88 GBP2 FCER2 TLR1 CD74 CYBA PARP12
CD19 AOAH MX2 LAPTM5 ADAM8 IL4R AQP9 PILRA CASP1 LY86 NADK CD53 RASSF3 SH3BP1 RGS2 HLA-DRB3 ACSL5 IGSF6 IRF5 HLA-DRA LCP1 FGD2 CSF2RB CTSH SLC15A3

Gene set: Scheuermann disease
